# HSC genes down regulated after 2gy IR

Organism: Homo sapiens
Source: Enrichr library Enrichr Users Contributed Lists 2020
Set type: gene lists contributed by users
Resource: https://maayanlab.cloud/Enrichr

Genes (173):
MTHFR, CTIF, CEBPA, AFAP1, CKB, NYAP2, ZXDB, TCIRG1, ESYT2, ZFYVE16, SIRPA, VCAM1, DNAJA3, TNFSF9, DCAF12L2, RBFOX3, NUAK2, RMDN2, ARSA, SNRPN, SDC4, RTKN2, LRFN5, SCAMP1, MRAS,
JAK2, SNURF, SNX21, EXOC1, TFCP2, TEF, UGGT2, MEF2A, SRGAP3, ITGA11, FAH, ADCK2, SHF, CLU, TRUB2, FADS1, ZHX1, SFXN2, SLCO4A1, EIF2AK2, CDK5R1, DCAF12L1, RPP25, ODF2L, ZBTB10,
SOS1, IGF2BP1, TSHZ3, TFR2, TIFA, CD86, PLCL1, ZRANB3, OXSM, RORA, RAB12, SGK1, GRAMD1C, GHR, KIFC1, KBTBD7, LPAR4, PARVB, INSR, LIN9, HPGDS, CCNG2, TACC2, TRIM3, SLC52A3,
MAPDA, MYO1G, CXCL10, PER2, KCTD2, IL17RC, NUMB, PRDM9, PLS1, MTMR14, SLC38A12, ENTPD7, WFDC2, IRS1, SP4, NSUN4, MAP3K14, LRRC47, ZSCAN26, DLK1, PRDM7, DAGLB, OAS3, POLN, ARL4C,
FBXO46, CYB5R5, NMNAT1, MOB3B, ATXN2, NANOS1, NPAS2, ZXDA, LRRC1, FAM169A, TMEM245, FANCF, TNFRSF9, SMTNL2, ABHD13, ARL8B, ARHGEF28, RHBDL2, MYOF, ALCAM, SLC6A15, REV3L, KAZALD1, PKIA, NR1D1,
LIMK2, PCMTD2, RASIP1, BCL2L2, KDR, WDR44, PLEKHF2, PPTC7, FBXL19, GLYCTK, CLCN5, CTNNBIP1, LURAP1, DNAJB4, SORBS1, NXNL2, ANKRD13B, MLF1, TNFRSF12A, CHST1, TBKBP1, CHAD, DEPDC7, AKT3, LIMA1,
BIRC2, MLST8, LIN52, ADGRA3, GGNBP1, PLCG1, DENND5A, LYSMD2, ARL5B, BTBD1, CASR, DNA2, GPC1, MAPK13, PIP4K2A, DOCK1, ENAH, JMY, GGCX, MICU3, MARCKS, MAF, RCOR2
